Organism: Mus musculus
Source: Gene Ontology annotations
Aspect: biological process
Evidence codes: IEA electronic annotation; IMP mutant phenotype; ISO sequence orthology; ISS sequence or structural similarity

Genes annotated directly (3):
- Dll1 (delta like canonical Notch ligand 1): involved in, IMP PMID:17960184
- Ezh2 (enhancer of zeste 2 polycomb repressive complex 2 subunit): acts upstream of or within, IMP (negatively regulates epidermal cell differentiation) PMID:19303854; IMP (occurs in epidermis; negatively regulates epidermal cell differentiation) PMID:19303854
- Gdf3 (growth differentiation factor 3): involved in, ISS; IEA; ISO

Further genes annotated to more specific terms (14):
- Shoc2 (Shoc2, leucine rich repeat scaffold protein)
- Msx2 (msh homeobox 2)
- Reg3a (regenerating islet-derived 3 alpha)
- Tgfb2 (transforming growth factor, beta 2)
- Notch1 (notch 1)
- Ovol2 (ovo like zinc finger 2)
- Extl3 (exostosin-like glycosyltransferase 3)
- Hes5 (hes family bHLH transcription factor 5)
- Srsf6 (serine and arginine-rich splicing factor 6)
- Hes1 (hes family bHLH transcription factor 1)
- Krt15 (keratin 15)
- Trp63 (transformation related protein 63)
- Hoxa7 (homeobox A7)
- Reg3g (regenerating islet-derived 3 gamma)

GO term: negative regulation of epidermal cell differentiation
Any process that stops, prevents, or reduces the frequency, rate or extent of epidermal cell differentiation.
Identifier: GO:0045605
Synonyms: down regulation of epidermal cell differentiation; down-regulation of epidermal cell differentiation; downregulation of epidermal cell differentiation
Parent terms: is a negative regulation of epithelial cell differentiation; is a regulation of epidermal cell differentiation; is a negative regulation of epidermis development
Regulates: negatively regulates epidermal cell differentiation
Child terms with annotated genes: negative regulation of inner ear auditory receptor cell differentiation (4); negative regulation of keratinocyte differentiation (11)
